# Sox1 (SRY (sex determining region Y)-box 1)

Organism: Mus musculus
Source: DoRothEA, low-confidence levels D and E
Confidence scale: A (highest, curated) to E (lowest, predicted from motifs or co-expression)

Confidence E, positive mode of regulation (375):
Ppid, Cachd1, Fhad1, Jcad, 1600014C10Rik, Ms4a5, Or5h18, Pip5k1c, Gpatch3, Ermn, Clcc1, Gja10, Cyp3a11, Lypla2, Dtd2, Cyp3a25, Plce1, Pde3a, Dtna, Brwd3, Plxnc1, Plxdc2, Pip, Sult6b1, Slc10a5,
Septin9, Myo6, Nudt18, Hps4, Pex19, Cd36, Matn4, Pclo, Klhl9, Ccdc171, Saxo1, Ankhd1, Rag1, Lonp1, C87977, Pramel6, Pnrc1, Matcap2, Rasef, Clasp2, C87414, Cpne9, Tmem9, Rnf182, Thsd7b,
Bend5, Fto, Espnl, Rab27a, Ubd, Flrt1, Eif3e, Rbpjl, Ifna15, Nrg4, C1ra, Ifna12, Abraxas1, Sec63, Clasp1, Svs3a, Adam17, C87499, Zfp738, Nup93, Nxf2, Fancf, Grtp1, Ifnab, Gp5,
Smc6, Ccnb1, Rcvrn, Map4k4, Cyp3a13, Cdon, Cwc25, Iffo1, 4833439L19Rik, Arhgap17, Nono, Pidd1, Ifna13, Fbln5, Heph, Tti2, Ranbp3, Cyp3a59, Mcmdc2, Rcan1, Myo3b, Heatr3, Ccar2, Dlat, Rnf186,
Gphb5, Catsperd, C6, P2ry6, Phactr3, Tmed8, Ino80, Ino80b, Trim27, Atf7ip, Rnf213, Pramel4, Lamb1, Il5ra, Iars2, Lsmem2, Klhl1, Corin, Cnpy2, Exoc3, Gucy1b1, Tmem210, Sipa1l1, Net1, Samd13,
Leap2, Dcaf8, Cyb561, Garre1, Mfsd2b, Drd3, Acaca, Dennd5a, Dennd2d, Map3k4, Cped1, Pramel48, Lonrf2, Fbn1, Cul1, Svs3b, Gss, Metap1, Rnf149, Chrdl2, Rapgef1, Cyp3a57, Mthfd2l, Ctu1, Il1a,
Zfp516, Atp6v1b1, Apbb3, Cdca7, Mpdz, Rims1, Rnf151, Zfp595, Cyp3a44, Cyp3a16, Kcnj1, Prmt7, Cyp3a41a, Rcan3, Or13c3, Gyg1, Cnih1, Pramel17, Tcf4, Or5h26, Ifna1, Cacna1f, Sorl1, Tex46, Rrh,
Tenm3, Ddx60, Ric8b, Zfp457, Lpin2, Rmdn3, Tlcd4, C1rb, Rpl36al, Atp2a2, Ints6l, Txndc2, Pramel1, Unc5b, Pramel16, Commd2, BC080695, Afap1l1, Rufy2, Psrc1, Tmtc1, Ifna7, Pramel52-ps, Ahcyl1, Kcnmb2,
Ifna6, Pak3, Fbxo15, Gramd2a, Cramp1, Ccdc182, Oog3, Maskbp3, Heatr5b, Btaf1, Grm6, Cfap91, Edn1, Steap2, Ctnna1, Nup205, Zfp248, Immt, Sclt1, Tm4sf4, Rhag, Pramel55, Mospd1, Zc3h12c, Nxf7,
Sorbs1, Dnah3, Rpap1, Cdyl, Cidec, Or5h19, Ifna9, Ddx39a, Slc17a4, Ifna16, Dip2a, Ubash3b, Zbtb44, Aga, Ly6g6c, Pramel14, Dhx57, Sox5, Lpp, Pcyt1b, Kcnip4, Nell1, Slc16a10, Pramel11, Vhl,
Pramel12, Trip11, Dars1, Elovl4, Plekhs1, Zfp711, Myt1, Vps53, Fyn, Zfp953, Nudcd3, Tpm1, Erbb3, Pramel5, Pramel15, Muc15, BC061212, Gpr146, Pramel13, Rerg, Cps1, Ccnh, Auts2, Ap2b1, Usp54,
Mmp8, Bmp5, Erp27, Zfr, Fcgr4, Mdk, Sult1c1, Ifna4, Smtnl1, Or5h23, Baat, Adprhl1, Zfp574, Mmp7, Apbb1, Kif20b, Wrn, Dst, Ssu2, Cobll1, Bicdl1, 9330159F19Rik, Zhx3, Rrs1, Cox6a1,
Mylk, Rfx4, Oog4, Grip2, Ssh1, Hmgn3, Wwc2, Pramel7, Ankrd6, Hnrnpk, Abca13, Ifna14, Cdh12, Or5h25, Cyp3a41b, Slc9b2, Cnn3, Ido2, Atp2b4, Rhoa, Oog2, Rcan2, Tcaf2, Oog1, Tpk1,
Vgll4, Mras, Mbd5, Slc44a3, Zfp78, Minpp1, Sostdc1, Ifna5, Calhm6, Tmem232, Tada1, Rasal3, Nbea, Slc39a8, Arhgap39, Slc26a10, Frmpd2, Npat, Gas2, Aldh1l2, Semg1, Dazl, Adap1, Tnfrsf11b, Spata7,
C130073F10Rik, Kcnab1, Pick1, Rasgrf1, Or5h22, Mos, Ifna11, Orc4, Mms19, Arhgef1, Zar1l, Or5h17, Rragc, Heatr5a, Ifna2, Ppp1r15b, Emid1, Lmx1a, Nfyc, Dmd, Xpr1, Rab23, Pramel39-ps, Ap1ar, Ephb1
